microRNA set: ARIH2OS
Species: Homo sapiens
Database: miEAA, miRTarBase mature

microRNAs (19):
- hsa-miR-122-5p
- hsa-miR-1281
- hsa-miR-143-5p
- hsa-miR-1976
- hsa-miR-3135b
- hsa-miR-3652
- hsa-miR-378a-5p
- hsa-miR-4430
- hsa-miR-4431
- hsa-miR-504-3p
- hsa-miR-5693
- hsa-miR-5698
- hsa-miR-640
- hsa-miR-6499-3p
- hsa-miR-6777-3p
- hsa-miR-6789-3p
- hsa-miR-6790-3p
- hsa-miR-6812-3p
- hsa-miR-6821-3p
